Elevated circulating thymine concentration
Homo sapiens, Human Phenotype Ontology gene annotations

Concentration of the nucleobase thymine in the blood circulation above the normal range.

Identifier: HP:4000095
Parent terms: is a Abnormal circulating pyrimidine concentration

Genes with this phenotype in their diseases (1):
- DPYS (dihydropyrimidinase): dihydropyrimidinuria (OMIM:222748, 2/2)
